Organism: Homo sapiens
Source: Enrichr library GeDiPNet 2023
Set type: genes associated with a disease
Resource: http://gedipnet.bicnirrh.res.in/

Genes (10):
- MT-TE (mitochondrially encoded tRNA glutamic acid)
- SDHD (succinate dehydrogenase complex subunit D)
- WWTR1 (WW domain containing transcription regulator 1)
- SFTPC (surfactant protein C)
- DNAJB5 (DnaJ heat shock protein family (Hsp40) member B5)
- SDHA (succinate dehydrogenase complex flavoprotein subunit A)
- HADHA (hydroxyacyl-CoA dehydrogenase trifunctional multienzyme complex subunit alpha)
- HADHB (hydroxyacyl-CoA dehydrogenase trifunctional multienzyme complex subunit beta)
- SDHB (succinate dehydrogenase complex iron sulfur subunit B)
- SDHAF1 (succinate dehydrogenase complex assembly factor 1)

Gene set: Disorder Of Skeletal Muscle
